# dexmedetomidine

Organism: Homo sapiens
Source: DrugCentral

Targets (6):
- ADRA1A (adrenoceptor alpha 1A): pKi 6.7; gpcr
- ADRA1B (adrenoceptor alpha 1B): pKi 6.5; gpcr
- ADRA1D (adrenoceptor alpha 1D): pKi 10.82; gpcr
- ADRA2A (adrenoceptor alpha 2A): agonist; mechanism of action; pEC50 8.82; gpcr
- ADRA2B (adrenoceptor alpha 2B): agonist; mechanism of action; pKi 9.7; gpcr
- ADRA2C (adrenoceptor alpha 2C): agonist; mechanism of action; pKi 9.3; gpcr
